microtubule plus end polymerase activity
Mus musculus, Gene Ontology annotations

Catalysis of the transfer of tubulin dimers to the plus end of a microtubule. The reaction is reversible depending on the availability of dimers.

Identifier: GO:0061863
Parent terms: is a transferase activity; is a catalytic activity, acting on a protein
Aspect: molecular function
Evidence codes: IBA biological aspect of ancestor; IEA electronic annotation

Genes annotated directly (1):
- Ckap5 (cytoskeleton associated protein 5): enables, IEA; IBA
